NEXN-AS1 (Homo sapiens): relations recorded in curated interaction databases

NEXN-AS1 interacts with RPS27A (BioGRID) [PMID 30021884]; UBA52 (IntAct/BioGRID) [PMID 30021884]; UBB (BioGRID) [PMID 30021884]; UBC (BioGRID) [PMID 30021884].